MXD3 (MAX dimerization protein 3)
Homo sapiens, ChEA3 tissue library, liver

Content: genes co-expressed with the factor in samples of this tissue

Co-expressed genes (300):
SLC25A39, PIGQ, HMBS, TSPO2, FKBP8, ANKRD9, SHISA7, AHSP, TSPAN32, RUNDC3A, PHOSPHO1, HBA2, HBB, HBM, NARF, HBZ, TMCC2, PPOX, PRDX2, IL40, KRT1, RCCD1, STK11, NT5DC4, EPOR,
ATG4D, HTRA2, NPRL3, HBA1, OSBP2, FOXD4L1, REXO1L4P, HEMGN, MYT1, BTNL10P, YPEL4, BLVRB, TRIM10, DHRS13, CTC-756D1.1, RHCE, NATD1, ACHE, E2F2, DMTN, HBZP1, PKMYT1, BPGM, AC104389.1, EPB42,
LYL1, C21orf58, UROD, RBM38, EIF5AP2, MIGA2, SLC22A16, RAD23A, CLK3, GKN2, MYL4, FHDC1, FAM117A, OR10X1, RIPOR3, FAM178B, H2AX, LIG1, PIF1, ARHGAP33, ST6GALNAC4, TROAP, DUSP21, MED25, CHTF18,
Z84721.4, ALAS2, ANKLE1, TANGO2, UBE2O, ATOSB, ABCC13, CDCA3, TFDP1, KIFC1, KLF1, ABCB6, CDCA8, RAB3IL1, CENPM, KIF22, HMGB2, TCEAL5, SLC38A5, TACC3, SLC4A1, KMT5C, KIF18B, DDX39A, RPIA,
NUF2, DCAF12, CR1L, C9orf40, R3HDM4, GYPE, NF1P10, RNF123, XPO7, MFSD2B, PYCR2, CDKN2C, AP2A1, UBE2S, GTSE1, ARHGEF39, TREML2, BIRC5, IFIT1B, ACSL6, CTD-2008P7.7, RP11-285A15.1, PLK1, TBC1D22B, OR51A1P,
POLD1, EHBP1L1, CCNB2, SNRPA, SMIM1, TEDC2, PPME1, GYPC, DCAF15, RECQL4, ESPL1, GUK1, SLC6A9, NR1H2, NUSAP1, ADISSP, AAAS, E2F8, HJURP, GYPA, TUBG1, PIM1, IBA57, NCAPH2, PTTG1,
CDT1, MZT2B, HBQ1, UBE2T, ATP1B2, GATA1, CDCA4, ICAM4, KEL, ATG9A, TSPAN17, MYBL2, RRM2, CDKN2D, GYPB, RP11-512G4.1, RP11-712C7.2, GFUS, SNX22, TYMS, DNAJC9, FECH, AC083760.1, TOMM22P1, TK1,
POLL, ALDH16A1, SPC24, ZNF672, SAMD1, VCF1, KIF4A, UBAC1, PIDD1, USP9YP34, ABCA7, CXXC1, C11orf21, DPM2, NUDT1, PSMD9, SPMAP2L, CDC20, RUMY4, MAP2K3, ZWINT, DEDD2, CFAP119, TELO2, TCF19,
HSF1, CDKN3, DUT, SRSF2, MED28P5, E4F1, OR52J3, XRCC3, MCM5, NCAPG, SACK1D, PPT2, RP11-486O13.3, RNASEH2A, NFE2, UBE2C, SAC3D1, GDPD5, THOC6, KRI1, RPP40P2, BCL2L12, TOR2A, TBL3, TRMT2A,
AKAP8L, CENPW, SARS2, MAF1, RFX1, DYNC2I2, USP20, CKAP2L, MPTX1, RUMY2, E2F1, SLC22A4, CCNF, TONSL, KIF2C, TAFAZZIN, NCAPH, NDC80, MZT2A, MLST8, SSNA1, KIF15, XRCC1, AURKB, SLC39A3,
TRABD, EGFL8, BRAT1, TTLL12, PNPLA6, TAL1, DUS3L, COPE, ADD2, PAQR4, SLC14A1, RNF220, PRC1, RAD51, ODAD4, ATP6V0C, DDX11, DTYMK, REEP4, AURKA, RUVBL2, CCNE1, ZBTB17, C1orf35, RAD54L,
RP11-379K17.5, CEP131, ANP32B, CDC45, RBM42, INTS11, ATRIP, NOC4L, ZNF335, RTEL1-TNFRSF6B, SNCA, PGP, C1orf159, OR4K15, DLGAP5, OXLD1, STX10, FOXO4, BABAM1, POC1A, MED24, BSG, PIN1, HBG2, CDCA5
